# PCBD1

Organism: Homo sapiens
Source: miEAA, miRTarBase mature

microRNAs (9):
hsa-miR-4693-3p, hsa-miR-6124, hsa-miR-1909-3p, hsa-miR-4668-5p, hsa-miR-6132, hsa-miR-6722-3p, hsa-miR-6836-5p, hsa-miR-5584-5p, hsa-miR-331-3p
